GO term: nuclear envelope
Species: Drosophila melanogaster
Database: Gene Ontology annotations
Description: The double lipid bilayer that encloses the nucleus, separating its contents from the cytoplasm. It consists of an inner and outer nuclear membrane, with an intermembrane space (20-40 nm wide, also called the perinuclear space) between them. The envelope is supported by the nuclear lamina and contains nuclear pore complexes, which regulate molecular transport.
Identifier: GO:0005635
Parent terms: is a organelle envelope; part of nucleus; part of endomembrane system
Child terms with annotated genes: nuclear envelope lumen (2); nuclear pore (56); nuclear lamina (15); nuclear membrane (68); microtubule organizing center attachment site (3); nuclear membrane protein complex (5)
Aspect: cellular component
Evidence codes: EXP inferred from experiment; HDA high-throughput direct assay; IBA biological aspect of ancestor; IDA direct assay; IEA electronic annotation; ISS sequence or structural similarity; NAS non-traceable author statement

Genes annotated directly (85):
- Aladin (aladin): located in, NAS PMID:35563762
- Ankle2 (Ankle2): located in, IDA PMID:31735666; IEA
- Arpc1 (Actin-related protein 2/3 complex, subunit 1): colocalizes with, IDA PMID:32503943
- baf (barrier to autointegration factor): located in, IDA PMID:15035436
- bocks (bocksbeutel): located in, IDA PMID:15035436
- btz (barentsz): located in, IDA PMID:11481346
- CCDC53 (Coiled-coil domain containing 53): colocalizes with, IDA PMID:32503943
- CG7655 (uncharacterized protein): located in, ISS
- Cse1 (Chromosome segregation 1): is active in, IBA | located in, HDA PMID:25294944
- Dd (Dullard): located in, ISS
- Dlic (Dynein light intermediate chain): colocalizes with, IDA PMID:22685323
- Dsor1 (Downstream of raf1): colocalizes with, IDA PMID:17011495
- Elys (elys): located in, NAS PMID:35563762
- Erk7 (Extracellularly regulated kinase 7): located in, IDA PMID:21847093
- FAM21 (Family with sequence similarity 21): colocalizes with, IDA PMID:32503943
- fs(1)Ya (female sterile (1) Young arrest): located in, IDA PMID:1986869; IDA PMID:9133429; IEA
- Fs(2)Ket (Female sterile (2) Ketel): located in, IDA PMID:11102382; HDA PMID:25294944
- Gle1 (Gle1 RNA export mediator): located in, NAS PMID:35563762
- Gp210 (Glycoprotein 210 kDa): located in, NAS PMID:35563762
- gwl (greatwall): located in, IDA PMID:23857770
- Hus1-like (Hus1-like): located in, EXP PMID:22666434; IEA
- Ipo9 (Importin 9): colocalizes with, IDA PMID:33632744
- klar (klarsicht): is active in, IBA | located in, IDA PMID:14617811; IDA PMID:15647372; IEA
- koi (klaroid): is active in, IBA | located in, IDA PMID:29689197; IEA
- Lam (Lamin): located in, IDA PMID:15035436; IDA PMID:16421189; EXP PMID:16439308; IDA PMID:19855837; 5 more
- LamC (Lamin C): colocalizes with, IDA PMID:15546914 | located in, IDA PMID:29575479
- LBR (Lamin B receptor): located in, IDA PMID:19218438; IEA
- Lk6 (Lk6 kinase): located in, IDA PMID:9044051
- Mad1 (Mitotic arrest-deficient 1): is active in, IBA | located in, IDA PMID:18562695; IDA PMID:21511728; IDA PMID:31913420
- mad2 (mad2): located in, IDA PMID:15886105
- MAN1 (MAN1): is active in, IBA | located in, IEA
- mbo (members only): located in, IDA PMID:10921908; IDA PMID:17032737; NAS PMID:35563762
- Mgtor (Megator): located in, IDA PMID:18562695; IDA PMID:19273613; HDA PMID:25294944; IDA PMID:25294944; 3 more
- Msp300 (Muscle-specific protein 300 kDa): located in, IDA PMID:16337624; IEA
- Ndc1 (Nuclear division cycle 1): located in, NAS PMID:35563762
- nudE (nudE): located in, IDA PMID:19417004
- Nup107 (Nucleoporin 107kD): located in, IDA PMID:18562695; EXP PMID:27402967; NAS PMID:35563762; IEA
- Nup133 (Nucleoporin 133kD): located in, NAS PMID:35563762
- Nup153 (Nucleoporin 153kD): located in, IDA PMID:18562695; NAS PMID:35563762
- Nup154 (Nucleoporin 154kD): located in, IDA PMID:17277377; IDA PMID:20144761; IDA PMID:22718353; NAS PMID:35563762; 1 more
- Nup160 (Nucleoporin 160kD): located in, NAS PMID:35563762
- Nup188 (Nucleoporin 188kDa): located in, NAS PMID:35563762
- Nup205 (Nucleoporin 205kD): located in, NAS PMID:35563762
- Nup214 (Nucleoporin 214kD): located in, IDA PMID:17032737; NAS PMID:35563762
- Nup35 (Nucleoporin 35kDa): located in, NAS PMID:35563762
- Nup358 (Nucleoporin 358kD): located in, NAS PMID:35563762
- Nup37 (Nucleoporin 37kD): located in, NAS PMID:35563762
- Nup43 (Nucleoporin 43kD): located in, NAS PMID:35563762
- Nup44A (Nucleoporin at 44A): located in, IDA PMID:21521741; NAS PMID:35563762; IEA
- Nup50 (Nucleoporin 50kD): located in, EXP PMID:20144760; NAS PMID:35563762; IEA
- Nup54 (Nucleoporin 54kD): located in, NAS PMID:35563762
- Nup58 (Nucleoporin 58kD): located in, IDA PMID:24706800; NAS PMID:35563762; IEA
- Nup62 (Nucleoporin 62kD): located in, IDA PMID:26341556; NAS PMID:35563762; IEA
- Nup75 (Nucleoporin 75kD): located in, NAS PMID:35563762
- Nup93-1 (Nucleoporin 93kD-1): located in, NAS PMID:35563762
- Nup93-2 (Nucleoporin 93kD-2): located in, NAS PMID:35563762
- Nup98-96 (Nucleoporin 98-96kD): located in, NAS PMID:35563762
- Nxt1 (NTF2-related export protein 1): located in, IDA PMID:11780633; EXP PMID:31384064; IEA
- ord (orientation disruptor): located in, IDA (existence overlaps meiotic G2 phase) PMID:14669021
- Patj (patj): located in, NAS PMID:11076972
- Pdi (Protein disulfide isomerase): located in, IDA PMID:16847576
- PolA2 (DNA polymerase alpha subunit 2): located in, ISS
- polo (polo): located in, IDA PMID:18832073
- pum (pumilio): located in, IDA PMID:24172131
- Rab11 (Rab11): located in, IDA PMID:17914057
- Rad1 (Radiation insensitive 1): located in, EXP PMID:22666434; IEA
- Rad9 (Rad9): located in, EXP PMID:22666434; IEA
- Rae1 (Rae1): located in, IDA PMID:14729268; IDA PMID:23788425; NAS PMID:35563762; IEA
- Ran (Ran): located in, EXP PMID:12121620; IEA
- rogdi (rogdi): located in, ISS; IEA
- sbr (small bristles): located in, IDA PMID:11780633; IDA PMID:14729961; IEA
- Sce (Sex combs extra): located in, IDA (existence overlaps meiotic G2 phase) PMID:14669021
- Sec13 (Secretory 13): located in, EXP PMID:20144761; NAS PMID:35563762; IEA
- spag4 (sperm-associated antigen 4): is active in, IBA | located in, IEA
- ssp (sunspot): located in, IDA PMID:20430750
- Strump (Strumpellin): colocalizes with, IDA PMID:32503943
- SWIP (Strumpellin and WASH-interacting protein): colocalizes with, IDA PMID:32503943
- Tmem43 (Transmembrane protein 43): located in, IDA PMID:35869176; IEA
- Tnpo-SR (Transportin-Serine/Arginine rich): is active in, IBA | located in, IEA
- TORIP (Torsin interacting protein): is active in, IDA PMID:34313336
- Torsin (torsin): is active in, IDA PMID:16967506; IDA PMID:23583177; IDA PMID:34313336
- Uggt (UDP-glucose-glycoprotein glucosyltransferase): located in, IDA PMID:11535823
- wash (washout): colocalizes with, IDA PMID:32503943 | located in, IDA PMID:25754639
- yrt (yurt): located in, IDA PMID:30082297
- yuri (yuri gagarin): located in, IDA PMID:20647369

Genes annotated directly: is active in, IBA (11):
- cdm (cadmus)
- CG10950 (uncharacterized protein)
- CG14006 (uncharacterized protein)
- CG5498 (uncharacterized protein)
- Impbeta11 (Importin beta11)
- msk (moleskin)
- Nemp (Nuclear envelope integral membrane protein)
- Parp16 (Poly(ADP-ribose) polymerase 16)
- shrb (shrub)
- Vps20 (Vacuolar protein sorting 20)
- Vps60 (Vacuolar protein sorting 60)

Genes annotated directly: located in, IEA (5):
- ste24a (prenyl protease type I)
- CG1703 (uncharacterized protein)
- Ist1 (Ist1)
- Ntf-2r (Nuclear transport factor-2-related)
- Ntf-2 (Nuclear transport factor-2)

Complexes and other annotated entities (1):
- Nuclear pore complex: located in, NAS PMID:35563762

Further genes annotated to more specific terms (69):
Orc4, Haspin, PIG-B, sw, CG7744, CG18787, Ski6, gcl, PIG-S, SREBP, e(y)2b, Ref1, Tmem18, vib, p23, Arp3, RanGAP, Ote, kud, Rrp4, CG32795, CG1421, IntS1, CG12782, CG13137,
e(y)2, Sgf11, Orc3, CG30389, Ran-like, Ranbp16, CG43711, xmas, TER94, bru1, kuk, 14-3-3zeta, Cnep1r1, RanBP3, CG4098, thoc5, Rrp6, schlank, Axs, CG5199, Dbp80, GV1, Dis3, Cnep1r2, bif,
Rrp42, PIG-U, CG8245, Sirt1, Su(var)2-10, IntS2, PCID2, CG18789, chb, PIG-T, omd, GAA1, CG42390, Topors, Ulp1, emb, CG14712, toc, dsx-c73A
